Gene list: Neurological Morbidity
Species: Homo sapiens
Database: Harmonizome dataset DisGeNET Gene-Disease Associations
Link: https://www.disgenet.org/browser/0/1/0/C1301721
Set type: disease
Association: gene-disease associations curated from genetic association studies
Measurement: genetic association by data aggregation from genome-wide association and other genetic association studies

Genes (8):
OCA2, ENO2, ALDH5A1, MBP, PEA15, IDH1, S100B, SLC2A1
